# manganese ion binding

Organism: Xenopus laevis
Source: Gene Ontology annotations
Aspect: molecular function
Evidence codes: IDA direct assay; IEA electronic annotation; ISS sequence or structural similarity; TAS traceable author statement

Binding to a manganese ion (Mn).

Genes annotated directly (5):
- endoul.L (endonuclease, poly(U) specific like L homeolog): enables, TAS PMID:12571235
- nudt16.L (nudix hydrolase 16 L homeolog): enables, IDA PMID:15053875; IDA PMID:17567574; ISS
- mppe1.L (metallophosphoesterase 1 L homeolog): enables, ISS
- tdp2.S (tyrosyl-DNA phosphodiesterase 2 S homeolog): enables, ISS
- wrn.L (Werner syndrome, RecQ helicase-like L homeolog): enables, ISS

Genes annotated directly: enables, IEA (22):
abl1.S abl2.L abl2.S dcp2.L dcp2.S lap3.L mgat1.L mgat1.S mre11.L npepl1.L npepl1.S nudt7.L pepd.L pepd.S pomgnt1.S ppef1.L ppm1a.S ppm1b.L ppm1b.S smg6.L xpnpep3.L xxylt1.S

Identifier: GO:0030145
Synonyms: manganese binding; Mn binding
Parent terms: is a transition metal ion binding
